heme transport
Escherichia coli K-12, Gene Ontology annotations

The directed movement of heme, any compound of iron complexed in a porphyrin (tetrapyrrole) ring, into, out of or within a cell, or between cells, by means of some agent such as a transporter or pore.

Identifier: GO:0015886
Synonyms: haem transport
Parent terms: is a nitrogen compound transport; is a iron coordination entity transport
Child terms with annotated genes: heme transmembrane transport (13); heme import into cell (5)
Aspect: biological process
Evidence codes: EXP inferred from experiment; IEA electronic annotation

Genes annotated directly (1):
- dppA (dipeptide ABC transporter periplasmic binding protein): acts upstream of or within, EXP PMID:16905647

Genes annotated directly: involved in, IEA (5):
nrfE, ccmD, ccmB, ccmF, ccmC

Further genes annotated to more specific terms (9):
ccmA ccmE cydC cydD dppB dppC dppD dppF mppA
